microRNA set: piRNA metabolic process
Species: Homo sapiens
Database: miEAA, miRPathDB GO Biological process mature

microRNAs (1):
hsa-miR-455-5p
